microRNA set: MAPK and NFkB Signalling Pathways Inhibited by Yersinia YopJ
Species: Homo sapiens
Database: miEAA, miRPathDB WikiPathways mature

microRNAs (15):
- hsa-miR-146a-5p
- hsa-miR-6085
- hsa-miR-19b-3p
- hsa-miR-4703-3p
- hsa-miR-132-3p
- hsa-miR-199a-5p
- hsa-miR-1304-5p
- hsa-miR-9-3p
- hsa-miR-125a-5p
- hsa-miR-6765-5p
- hsa-miR-451a
- hsa-miR-146b-5p
- hsa-miR-19a-3p
- hsa-miR-34a-5p
- hsa-miR-6813-5p
